Brain expression cluster 2: Neurons - Nucleosome
Homo sapiens, Human Protein Atlas

Genes (199):
ABCA5 ABCD2 ABRA AKAP7 ANKRD53 ARG1 ASGR1 ATP4A ATP6V1G2 BICD1 BSPH1 C3orf18 C6orf47 CACNA1A CADPS2 CATSPER2 CCDC138 CDC7 CDH10 CDH18 CDH22 CDKN3 CHRNB3 CIMAP1C CKAP2
CLIP1 COL27A1 CPSF4L CRYGS CUX1 DCLRE1C DDX19B DDX53 DRC5 EN2 ENKD1 ENPP3 ENSG00000290183 EPB41L5 EPHB1 ERP44 FGF14 FOXO3 FSCN3 FUT1 GARIN6 GNPDA2 GPLD1 GPR19 GRIA4
GSE1 H1-3 H1-4 H2BC13 H3C1 H4C1 HAUS3 HDX HFM1 HTR5A IFITM10 IL17B INTS6L IRS1 ITPR1 KANSL1 KAT8 KCTD2 KIAA1586 KIAA1614 KIN KLHL7 L1TD1 LIN7A LIN7C
LIN9 LIPJ LRP2BP LRRC38 LRRC45 LYG2 MAD2L1 MASP2 MFAP5 MGARP MKRN2OS MMAA MORN1 MPP7 MRS2 MTBP MTPAP NCBP1 NEMP2 NFXL1 NKX6-3 NR2C1 NREP NRG4 NRIP1
NRXN1 NRXN3 NT5C1A ORC4 P3R3URF PAK5 PAQR3 PCDHA10 PCDHA11 PCDHA12 PCDHA13 PCDHA2 PCDHA3 PCDHA5 PCDHA6 PCDHA7 PDK1 PDSS1 PER2 PER3 PGC PIAS2 PIMREG PLA2R1 PPIL3
PRC1 PRIM1 PRM3 PRMT9 PRSS51 PTH2 PURG RALYL RFXAP RHOXF1 RIT2 RMP24 RNF133 RNF148 RNF227 RNF43 RPS6KA3 RRP15 RSBN1 S100A7 SCAND3 SELENOO SH3GL2 SHPRH SLC36A1
SNURF SOCS5 SPINK4 SRGAP3 STK17A SUN1 SUV39H2 SYCP2 SYT14 TAF11 TENT4A TGS1 TIGD3 TIPIN TIRAP TMEM145 TMEM190 TMEM62 TMEM81 TMSB15B TNRC6B TPRKB TRAJ57 TRAPPC2B TRIB2
TRIM55 TRIM7 TRMT11 TTC21B TUBA3E UBE3A UCP1 USP28 VEZT WDR76 YIPF7 ZDHHC21 ZFP30 ZKSCAN4 ZNF124 ZNF132 ZNF385D ZNF484 ZNF544 ZNF670 ZNF671 ZNF681 ZNF772 ZSCAN12
